positive regulation of cholesterol efflux
Danio rerio, Gene Ontology annotations

Any process that increases the frequency, rate or extent of cholesterol efflux. Cholesterol efflux is the directed movement of cholesterol, cholest-5-en-3-beta-ol, out of a cell or organelle.

Identifier: GO:0010875
Parent terms: is a regulation of cholesterol efflux; is a positive regulation of cholesterol transport
Regulates: positively regulates cholesterol efflux
Aspect: biological process
Evidence codes: IBA biological aspect of ancestor

Genes annotated directly (2):
- nr1h3 (nuclear receptor subfamily 1, group H, member 3): involved in, IBA
- zdhhc8b (zDHHC palmitoyltransferase 8b): involved in, IBA
